PMC12464728-HSR2-8-e71283-s008.pdf-369-SP1_SP1
Homo sapiens, Harmonizome dataset Rummagene Transcription Factor Associations 2026

Study: PMC12464728
Set type: transcription factor
Association: gene-transcription factor associations from automated text-mining of biomedical literature
Measurement: association by text-mining

Genes (46):
- BARX2 (BARX homeobox 2)
- CDX1 (caudal type homeobox 1)
- CIC (capicua transcriptional repressor)
- CLOCK (clock circadian regulator)
- CREB1 (cAMP responsive element binding protein 1)
- CSRNP3 (cysteine and serine rich nuclear protein 3)
- DMRTA2 (DMRT like family A2)
- EN2 (engrailed homeobox 2)
- FIZ1 (FLT3 interacting zinc finger 1)
- FOXF1 (forkhead box F1)
- FOXK2 (forkhead box K2)
- FOXN3 (forkhead box N3)
- GTF2I (general transcription factor IIi)
- HEYL (hes related family bHLH transcription factor with YRPW motif like)
- HNF4G (hepatocyte nuclear factor 4 gamma)
- ISL1 (ISL LIM homeobox 1)
- LHX6 (LIM homeobox 6)
- MYF5 (myogenic factor 5)
- NR2F6 (nuclear receptor subfamily 2 group F member 6)
- PHF20 (PHD finger protein 20)
- PHOX2B (paired like homeobox 2B)
- RLF (RLF zinc finger)
- SIX1 (SIX homeobox 1)
- SNAPC2 (small nuclear RNA activating complex polypeptide 2)
- SOX21 (SRY-box transcription factor 21)
- THAP11 (THAP domain containing 11)
- ZBTB7C (zinc finger and BTB domain containing 7C)
- ZFPM2 (zinc finger protein, FOG family member 2)
- ZMAT4 (zinc finger matrin-type 4)
- ZNF16 (zinc finger protein 16)
- ZNF217 (zinc finger protein 217)
- ZNF282 (zinc finger protein 282)
- ZNF30 (zinc finger protein 30)
- ZNF324 (zinc finger protein 324)
- ZNF337 (zinc finger protein 337)
- ZNF34 (zinc finger protein 34)
- ZNF446 (zinc finger protein 446)
- ZNF500 (zinc finger protein 500)
- ZNF585A (zinc finger protein 585A)
- ZNF610 (zinc finger protein 610)
- ZNF652 (zinc finger protein 652)
- ZNF696 (zinc finger protein 696)
- ZNF709 (zinc finger protein 709)
- ZSCAN10 (zinc finger and SCAN domain containing 10)
- ZSCAN29 (zinc finger and SCAN domain containing 29)
- ZSCAN31 (zinc finger and SCAN domain containing 31)
